Organism: Homo sapiens
Source: miEAA, miRPathDB Reactome mature

microRNAs (34):
hsa-miR-100-5p, hsa-miR-1203, hsa-miR-1276, hsa-miR-1296-3p, hsa-miR-146a-3p, hsa-miR-192-5p, hsa-miR-193b-3p, hsa-miR-215-5p, hsa-miR-223-3p, hsa-miR-24-3p, hsa-miR-2909, hsa-miR-31-5p, hsa-miR-324-5p, hsa-miR-34a-5p, hsa-miR-3940-5p, hsa-miR-4260, hsa-miR-4304, hsa-miR-4321, hsa-miR-4507, hsa-miR-4766-5p, hsa-miR-544b, hsa-miR-550b-2-5p, hsa-miR-5693, hsa-miR-615-3p, hsa-miR-652-3p,
hsa-miR-653-5p, hsa-miR-6748-5p, hsa-miR-6802-5p, hsa-miR-6822-3p, hsa-miR-6839-3p, hsa-miR-760, hsa-miR-766-3p, hsa-miR-8057, hsa-miR-99b-3p

microRNA set: DNA Double-Strand Break Repair
